Organism: Homo sapiens
Source: MSigDB 2026.2.Hs, Human Phenotype Ontology

Members (21):
CYBB, DCLRE1C, DOCK11, FCGR3A, IFNG, IL12B, IL12RB1, IRF1, IRF4, IRF8, ISG15, MAP3K14, MCTS1, ORAI1, REL, RFX5, RORC, SPPL2A, STAT1, TBX21, ZNFX1

Set: HP_BCG_ASSOCIATED_DISEASE
BCG-associated disease. An adverse disease following vaccination with the Bacillus Calmette-Guérin (BCG) live attenuated Mycobacterium bovis vaccine, ranging from local BCGitis (regional lymphadenitis or injection-site abscess) to disseminated BCGosis. BCG associated disease can be a manifestation of unusual susceptibility to infection, particularly in severe combined immunodeficiency, Mendelian susceptibility to mycobacterial disease (MSMD), and chronic granulomatous disease. []
Exact source: HP:5210408
